Organism: Homo sapiens
Source: Comparative Toxicogenomics Database

Marker or mechanism genes (29):
- CYP19A1 (cytochrome P450 family 19 subfamily A member 1): PMID 14684609
- AR (androgen receptor): PMID 23710174
- FSHB (follicle stimulating hormone subunit beta): PMID 8220432
- CYP17A1 (cytochrome P450 family 17 subfamily A member 1): PMID 18645707
- LIF (LIF interleukin 6 family cytokine): PMID 23407384
- MTHFR (methylenetetrahydrofolate reductase): PMID 16679164
- PRL (prolactin): PMID 19531635
- LHB (luteinizing hormone subunit beta): PMID 9457942
- NR2F2 (nuclear receptor subfamily 2 group F member 2): PMID 17590085
- ADIPOR1 (adiponectin receptor 1): PMID 22265003
- CEBPA (CCAAT enhancer binding protein alpha): PMID 21177758
- BMAL1 (basic helix-loop-helix ARNT like 1): PMID 20200203
- ADIPOR2 (adiponectin receptor 2): PMID 22265003
- CCN2 (cellular communication network factor 2): PMID 21868453
- LEPR (leptin receptor): PMID 22265003
- TP53 (tumor protein p53): PMID 22532853
- AHR (aryl hydrocarbon receptor): PMID 36029422
- CEBPB (CCAAT enhancer binding protein beta): PMID 21177758
- NR5A2 (nuclear receptor subfamily 5 group A member 2): PMID 17409375
- NR1I2 (nuclear receptor subfamily 1 group I member 2): PMID 23710174
- ESR1 (estrogen receptor 1): PMID 23710174
- DNMT3B (DNA methyltransferase 3 beta): PMID 34773530
- SMO (smoothened, frizzled class receptor): PMID 28560483
- MAPK1 (mitogen-activated protein kinase 1): PMID 21177758
- LEP (leptin): PMID 22265003
- CACNA2D2 (calcium voltage-gated channel auxiliary subunit alpha2delta 2): PMID 14660671
- ESR2 (estrogen receptor 2): PMID 23710174
- PAPPA (pappalysin 1): PMID 20130263
- MAPK3 (mitogen-activated protein kinase 3): PMID 21177758

Therapeutic target genes (1):
- DHFR (dihydrofolate reductase): PMID 17519396

Disease: Infertility, Female
Identifier: MESH:D007247
